Gene list: KEGG_MEDICUS_REFERENCE_NPHS1_NEPH_INTERACTIONS
Species: Homo sapiens
Database: MSigDB 2026.2.Hs, KEGG MEDICUS pathways
Description: Pathway Definition from KEGG: (NPHS1,NEPH1/2) == (NPHS1,NEPH1/2) -> (NPHS2,CD2AP,TRPC6). NPHS1/NEPH interactions. Pathway ID: N01961. Pathway type: Reference. Pathway class: nt06546 IgSF CAM signaling.
Exact source: N01961

Members (6):
- CD2AP (CD2 associated protein)
- NPHS1 (NPHS1 adhesion molecule, nephrin)
- NPHS2 (NPHS2 stomatin family member, podocin)
- KIRREL3 (kirre like nephrin family adhesion molecule 3)
- KIRREL1 (kirre like nephrin family adhesion molecule 1)
- TRPC6 (transient receptor potential cation channel subfamily C member 6)
